Organism: Macaca mulatta
Source: Gene Ontology annotations
Aspect: biological process
Further genes annotated only to more specific terms: 587
Evidence codes: IBA biological aspect of ancestor; IEA electronic annotation; ISS sequence or structural similarity

Genes annotated directly (4):
- GADD45G (growth arrest and DNA damage inducible gamma): involved in, IEA; IBA
- LEP (leptin): involved in, IEA; ISS
- GADD45A (growth arrest and DNA damage inducible alpha): involved in, IEA; IBA
- GPER1 (G protein-coupled estrogen receptor 1): involved in, IBA; IEA; ISS

Genes annotated directly: involved in, IEA (143):
- A0A5F7ZAM7
- ACTB (actin beta)
- ACTL6A (actin like 6A)
- ACTR5 (actin related protein 5)
- ADARB1 (adenosine deaminase RNA specific B1)
- ATM (ATM serine/threonine kinase)
- BAP1 (BRCA1 associated deubiquitinase 1)
- BOP1 (BOP1 ribosomal biogenesis factor)
- BRD8 (bromodomain containing 8)
- CABLES1 (Cdk5 and Abl enzyme substrate 1)
- CABLES2 (Cdk5 and Abl enzyme substrate 2)
- CCNF (cyclin F)
- CDK1 (cyclin dependent kinase 1)
- CDK11 (cyclin dependent kinase 11)
- CDK12 (cyclin dependent kinase 12)
- CDK13 (cyclin dependent kinase 13)
- CDK14 (cyclin dependent kinase 14)
- CDK15 (cyclin dependent kinase 15)
- CDK16 (cyclin dependent kinase 16)
- CDK17 (cyclin dependent kinase 17)
- CDK18 (cyclin dependent kinase 18)
- CDK19 (cyclin dependent kinase 19)
- CDK2 (cyclin dependent kinase 2)
- CDK20 (cyclin dependent kinase 20)
- CDK3 (cyclin dependent kinase 3)
- CDK4 (cyclin dependent kinase 4)
- CDK5 (cyclin dependent kinase 5)
- CDK6 (cyclin dependent kinase 6)
- CDK8 (cyclin dependent kinase 8)
- CDK9 (cyclin dependent kinase 9)
- CDKL1 (cyclin dependent kinase like 1)
- CDKL2 (cyclin dependent kinase like 2)
- CDKL3 (cyclin dependent kinase like 3)
- CDKL5 (cyclin dependent kinase like 5)
- CDKN1A (cyclin dependent kinase inhibitor 1A)
- CDKN1B (cyclin dependent kinase inhibitor 1B)
- CDKN1C (cyclin dependent kinase inhibitor 1C)
- CDKN2C (cyclin dependent kinase inhibitor 2C)
- CTBP1 (C-terminal binding protein 1)
- DAB2IP (DAB2 interacting protein)
- DGKA (diacylglycerol kinase alpha)
- DMAP1 (DNA methyltransferase 1 associated protein 1)
- DOT1L (DOT1 like histone lysine methyltransferase)
- DTL (denticleless E3 ubiquitin protein ligase homolog)
- EP400 (E1A binding protein p400)
- EPC1 (enhancer of polycomb homolog 1)
- EPC2 (enhancer of polycomb homolog 2)
- ESX1 (ESX homeobox 1)
- EVI2B (ecotropic viral integration site 2B)
- FAP (fibroblast activation protein alpha)
- FIGNL1 (fidgetin like 1)
- FOXE3 (forkhead box E3)
- FZD9 (frizzled class receptor 9)
- G7N316
- GAS1 (growth arrest specific 1)
- GRK5 (G protein-coupled receptor kinase 5)
- HSP90AB1 (heat shock protein 90 alpha family class B member 1)
- ING3 (inhibitor of growth family member 3)
- ING4 (inhibitor of growth family member 4)
- ING5 (inhibitor of growth family member 5)
- INHA (inhibin subunit alpha)
- INO80 (INO80 complex ATPase subunit)
- INO80B (INO80 complex subunit B)
- INO80C (INO80 complex subunit C)
- INO80D (INO80 complex subunit D)
- INO80E (INO80 complex subunit E)
- INSM1 (INSM transcriptional repressor 1)
- IRF1 (interferon regulatory factor 1)
- JADE1 (jade family PHD finger 1)
- JADE2 (jade family PHD finger 2)
- JADE3 (jade family PHD finger 3)
- KAT14 (lysine acetyltransferase 14)
- KAT2A (lysine acetyltransferase 2A)
- KAT5 (lysine acetyltransferase 5)
- KAT7 (lysine acetyltransferase 7)
- KHDRBS1 (KH RNA binding domain containing, signal transduction associated 1)
- LOC696048 (protein BEX2)
- MASTL (microtubule associated serine/threonine kinase like)
- MBIP (MAP3K12 binding inhibitory protein 1)
- MBTD1 (mbt domain containing 1)
- MCRS1 (microspherule protein 1)
- MDM2 (MDM2 proto-oncogene)
- MDM4 (MDM4 regulator of p53)
- MEAF6 (MYST/Esa1 associated factor 6)
- MECOM (MDS1 and EVI1 complex locus)
- MOK (MOK protein kinase)
- MORF4L2 (mortality factor 4 like 2)
- MRGBP (MRG domain binding protein)
- MX2 (MX dynamin like GTPase 2)
- MYOG (myogenin)
- NF2 (NF2, moesin-ezrin-radixin like (MERLIN) tumor suppressor)
- NFRKB (nuclear factor related to kappaB binding protein)
- NOP53 (NOP53 ribosome biogenesis factor)
- NUPR2 (nuclear protein 2, transcriptional regulator)
- PCLAF (PCNA clamp associated factor)
- PES1 (pescadillo ribosomal biogenesis factor 1)
- PHACTR4 (phosphatase and actin regulator 4)
- POU4F1 (POU class 4 homeobox 1)
- PPM1G (protein phosphatase, Mg2+/Mn2+ dependent 1G)
- PRCC (proline rich mitotic checkpoint control factor)
- PRKACA (protein kinase cAMP-activated catalytic subunit alpha)
- PRKAG1 (protein kinase AMP-activated non-catalytic subunit gamma 1)
- PRKAG2 (protein kinase AMP-activated non-catalytic subunit gamma 2)
- PRKAG3 (protein kinase AMP-activated non-catalytic subunit gamma 3)
- PRR11 (proline rich 11)
- PTPRC (protein tyrosine phosphatase receptor type C)
- PUM1 (pumilio RNA binding family member 1)
- RACK1 (receptor for activated C kinase 1)
- RB1 (RB transcriptional corepressor 1)
- RBL1 (RB transcriptional corepressor like 1)
- RBL2 (RB transcriptional corepressor like 2)
- RGCC
- RNF112 (ring finger protein 112)
- RUVBL1 (RuvB like AAA ATPase 1)
- RUVBL2 (RuvB like AAA ATPase 2)
- SGF29 (SAGA complex associated factor 29)
- SIRT2 (sirtuin 2)
- SMIM22 (small integral membrane protein 22)
- STAT3 (signal transducer and activator of transcription 3)
- TADA2A (transcriptional adaptor 2A)
- TADA3 (transcriptional adaptor 3)
- TARDBP (TAR DNA binding protein)
- TFDP1 (transcription factor Dp-1)
- TFDP2 (transcription factor Dp-2)
- TFDP3 (transcription factor Dp family member 3)
- TFPT (TCF3 fusion partner)
- TP53 (tumor protein p53)
- TRNP1 (TMF1 regulated nuclear protein 1)
- UCHL5 (ubiquitin C-terminal hydrolase L5)
- UHMK1 (U2AF homology motif kinase 1)
- UHRF2 (ubiquitin like with PHD and ring finger domains 2)
- USP16 (ubiquitin specific peptidase 16)
- VPS72 (vacuolar protein sorting 72 homolog)
- VRK3 (VRK serine/threonine kinase 3)
- WDR12 (WD repeat domain 12)
- WDR5 (WD repeat domain 5)
- YEATS2 (YEATS domain containing 2)
- YEATS4 (YEATS domain containing 4)
- YY1 (YY1 transcription factor)
- ZBTB49 (zinc finger and BTB domain containing 49)
- ZNF10 (zinc finger protein 10)
- ZNF703 (zinc finger protein 703)
- ZZZ3 (zinc finger ZZ-type containing 3)

Genes annotated directly: involved in, IBA (13):
BIRC3, BIRC7, COPS5, CSNK2A1, CYorf15A, FYRD1, JUN, JUNB, JUND, LIN9, TSC1, TSC2, XIAP

Genes annotated directly: involved in, IBA; IEA (5):
BIRC2, CDK7, GADD45B, PTEN, TXLNG

GO term: regulation of cell cycle
Any process that modulates the rate or extent of progression through the cell cycle.
Identifier: GO:0051726
Synonyms: cell cycle modulation; cell cycle regulation; control of cell cycle progression; modulation of cell cycle progression; regulation of cell cycle progression; regulation of progression through cell cycle
Parent terms: is a regulation of cellular process
Regulates: regulates cell cycle
Child terms with annotated genes: regulation of mitotic cell cycle (326); regulation of cell cycle process (516); negative regulation of cell cycle (236); positive regulation of cell cycle (221); regulation of meiotic cell cycle (32)
